GO0060259 regulation of feeding behavior
Mus musculus, miEAA, miRWalk GO mature

microRNAs (4):
mmu-let-7b-5p, mmu-miR-19b-3p, mmu-miR-301b-3p, mmu-miR-7b-5p
